Gene set: PMC7204122-4623107.f1.docx-6-CHAMP1 CHAMP1
Species: Homo sapiens
Database: Enrichr library Rummagene transcription factors
Study: PMC7204122
Set type: gene sets mined from supplementary tables of open-access papers
Resource: https://rummagene.com/

Genes (56):
CHST1, CHST11, CHST14, CHSY1, CHSY3, CKAP2L, CLDN12, CLDN14, CLIC4, CLIP1, CLMP, CLPB, CLSPN, CLSTN1, CLSTN3, CNOT6, CNPY4, COL12A1, COL25A1, COL4A2, COL6A1, COL6A2, COLEC12, COLGALT1, COQ6,
CORIN, COX15, COX7A1, CPA4, CPEB2, CPNE5, CPNE7, CREB3L1, CREB5, CREG1, CRISPLD1, CRLF3, CRTAC1, CSGALNACT1, CTDP1, CTDSP2, CTHRC1, CTSZ, CTTNBP2NL, CTXN1, CWC22, CXADR, CYB561, CYB5R4, CYP2S1,
CYP2U1, CYTL1, DACT1, DAW1, DCHS1, DCK
